Organism: Danio rerio
Source: Alliance of Genome Resources curated wild-type expression
Aspect: zebrafish anatomy

Genes expressed here (9):
- kdrl (kinase insert domain receptor like): (Hatching:Long-pec, RNA in situ) PMID:21429983
- cdh5 (cadherin 5): (Hatching:Long-pec, RNA in situ) PMID:16719917
- col4a1 (collagen, type IV, alpha 1): (Larval:Day 4, RNA in situ) PMID:35716957
- cxcr4a (C-X-C motif chemokine receptor 4a): (Hatching:Long-pec, RNA in situ) PMID:28817646; (Hatching:Long-pec, RNA in situ) PMID:21429983
- pdgfrb (platelet-derived growth factor receptor, beta polypeptide): (Larval:Protruding-mouth, RNA in situ) PMID:24306108
- plvapb (plasmalemma vesicle associated protein b): (Hatching:Long-pec, RNA in situ) PMID:26657775
- slc2a1a (solute carrier family 2 member 1a): (Hatching:Long-pec, RNA in situ) PMID:28817646
- hmga2 (high mobility group AT-hook 2): (Larval:Protruding-mouth, RNA in situ) PMID:34547256; (Hatching:Long-pec, RNA in situ) PMID:34547256
- col4a2 (collagen, type IV, alpha 2): (Larval:Day 4, RNA in situ) PMID:35716957

Structure: central artery
Artery that irrigates the forebrain and midbrain.
Identifier: ZFA:0005020
Synonyms: CtA
Parent terms: is a anatomical entity; is a artery; part of brain vasculature
